Set: TTC15
Species: Homo sapiens
Database: Enrichr library BioPlex 2017
Set type: proteins that physically interact with the named protein or belong to its complex
Resource: http://bioplex.hms.harvard.edu/

Genes (15):
AMY1C, CEP55, EDRF1, TBC1D14, TRAPPC1, TRAPPC11, TRAPPC13, TRAPPC2, TRAPPC2L, TRAPPC3, TRAPPC4, TRAPPC5, TRAPPC6A, TRAPPC6B, TRAPPC8
